microRNA: gga-miR-1654
Species: Gallus gallus
Database: miRDB v6.0
Method: targets predicted by MirTarget, scored from 50 to 100; a score above 80 is most likely real

Predicted targets, score 80 to 90 (97):
AGO4, AHCYL2, ANKRD9, APIP, ARL13B, ARL4A, ATP5S, ATRNL1, AvBD10, BAZ2B, BRMS1L, CERK, CLIP1, CLRN2, CNOT6, CYB5R2, CYP2W1, DEK, DIPK1B, DPP7, ELF2, FAM169A, FAM78A, FAR2, FOXO1,
GJC3, GLCCI1, GLP2R, GPHN, HGSNAT, HIPK3, IGDCC3, IMPAD1, INPP5F, JAM3, KANK1, KDELR2, KDM1B, KIF15, KLF12, KLHL31, LCOR, LIN9, LOC107054798, LOC107057175, LOC771136, LONP2, LSM14A, LYPD2, LYPLA2,
LZTS3, MAST4, METTL23, MORN2, MORN3, MTNAP1, NEUROD1, NSMF, NUDCD2, PACSIN3, PAN3, PANX2, PAPPA, PAX7, PCGF3, PCNX1, PHC3, PLXNA4, PPARGC1A, PPP6R3, PSEN1, RAB31, RASSF2, RELN, RFLNA,
RNF130, RUNDC3B, SIM1, SLC6A6, SNCAIP, SOAT1, SOCS6, SOX5, SP4, SRSF6, SSBP2, TCP11, THAP1, TRIM32, TSPAN2, UBN1, VCAM1, VGLL3, VWC2L, WWC1, WWTR1, XKR6

Predicted targets, score 90 to 100 (38):
TMTC4 NFIB BPTF MIF4GD VIM DACH1 ANKLE2 FUBP1 RB1CC1 KAT6B PUM1 MIER3 RPRD1B RETREG3 TP53INP2 STXBP5 JARID2 PAPD5 CNTRL NFE2L1 ZRANB1 KMT5B ADAMTS5 DESI2 RNF38
SYNJ2BP CNRIP1 FBXO11 KSR1 BIRC2 MESDC2 STAG1 SOS2 ERBB4 TNFRSF13B MXI1 RIMS4 MAPK4

Transcript models since retired from RefSeq, score 80 or more (43):
XM_003642178, XM_003642485, XM_004937506, XM_004938067, XM_004938334, XM_004938336, XM_004946111, XM_015273121, XM_015275228, XM_015275234, XM_015275587, XM_015275588, XM_015275589, XM_015275590, XM_015276699, XM_015276702, XM_015276923, XM_015278741, XM_015278744, XM_015278750, XM_015278755, XM_015278762, XM_015278981, XM_015279433, XM_015280077,
XM_015280079, XM_015280081, XM_015280082, XM_015280480, XM_015283456, XM_015283457, XM_015284957, XM_015286823, XM_015288302, XM_015288303, XM_015289059, XM_015289832, XM_015293465, XM_015293618, XM_015294250, XM_015294808, XM_015296623, XM_416971
